Gene set: PMC7217064-IJC-146-3354-s005.xlsx-Table S6-Supplementary Table S6 Genes Significantly Upregulated In OC2-transfected MKN74 Cell Compared To Control ONECUT2
Species: Homo sapiens
Database: Enrichr library Rummagene transcription factors
Study: PMC7217064
Set type: gene sets mined from supplementary tables of open-access papers
Resource: https://rummagene.com/

Genes (395):
ABCC2, ABCC6, ACSL5, ACSM3, ACTA2, ADCY6, ADGRB1, ADGRG6, ADM, AGT, AJUBA, AKAP7, ALDH1A1, ANTXR2, APBB1IP, APCDD1, APOBEC3B, APOBEC3D, APOBEC3F, APOBEC3G, APOBEC3H, APOE, APOL1, APOL2, APOL6,
ARMCX5, ATP10A, ATP2C2, ATP6V0A4, ATP6V1C2, B2M, BAIAP2L2, BCAN, BCL2L15, BST2, BTG3, C1QTNF6, CA12, CADM1, CAMK1D, CAMK2B, CC2D2A, CCDC152, CCL5, CCND2, CCNG2, CD33, CD44, CDC25B, CDKN1C,
CEMIP, CFB, CLDN3, CLEC7A, CLIC5, CLTRN, CMBL, CMPK2, COL12A1, CRABP2, CRAT, CSF1, CTNNAL1, CTTNBP2, CUX2, CXCL1, CXCL10, CXCL14, CXCL2, CXCL3, CYFIP2, CYP1A1, CYP2R1, CYP4V2, DAB2,
DDAH1, DDX60, DGAT2, DGLUCY, DHRS2, DHX58, DMD, DNMT3B, DPP4, DRAM1, DTX3L, EDARADD, EFHD1, EFR3B, EFS, EGLN3, EHF, EIF2AK2, ELF3, EML1, ENTPD8, EPAS1, EPB41L2, EPHB2, EPS8,
FAAH, FAR2, FAS, FAT2, FCGRT, FGFR2, FGFR4, FIBCD1, FN1, FST, FZD7, GAL3ST2, GARIN5A, GAS6, GATA6, GBP1, GBP2, GBP3, GCNT2, GCNT3, GDF15, GJA1, GLRX, GNE, GPC4,
GPNMB, GPR158, GPRC5C, GPT2, GRIN2D, GZMB, GZMH, H1-2, H2BC13, H2BC5, HCAR1, HELZ2, HERC6, HFE, HLA-DQB1, HLA-DQB2, HMGA2, HNF1B, HOXA10, HOXA3, HOXC10, HSH2D, HUNK, ID2, ID3,
ID4, IDH2, IER5L, IFI27, IFI27L1, IFI27L2, IFI35, IFI44, IFI44L, IFIH1, IFIT1, IFIT1B, IFIT2, IFIT3, IFITM1, IFITM2, IFITM3, IGF2BP1, IRF7, IRF9, ISG15, ISG20, ISL1, ITIH5, IVNS1ABP,
JAM3, JAZF1, KCND1, KCNK5, KHDRBS3, KIF5C, KRT20, KRT33A, KRT5, KSR1, LAMP3, LAP3, LGALS3BP, LGALS9, LGALS9B, LGALS9C, LGI2, LGR4, LHFPL6, LMX1B, LOXL4, LPAR1, LRG1, LRP2, LRSAM1,
LY6E, LYZ, MAL2, MCOLN3, MICA, MICB, MLLT11, MMP1, MMP15, MNDA, MOB3A, MORN3, MSMB, MSX1, MT1X, MT2A, MT4, MTMR11, MTSS1, MUC13, MUC3A, MUC3B, MVB12B, MX1, MX2,
MYO1B, MYO1E, NEU4, NHERF1, NLRC5, NOTCH1, NPTX1, NRARP, NREP, NRG1, NRXN2, NSMF, NUAK1, OAS1, OAS2, OAS3, OASL, ONECUT2, P2RY6, PAQR8, PARM1, PARP10, PARP12, PARP14, PARP8,
PARP9, PCDH17, PCDH7, PCDHA4, PCDHB13, PCDHB16, PCDHB8, PCLO, PCSK9, PDE5A, PDE9A, PDGFC, PGGHG, PHF11, PHYHIPL, PIK3C2G, PIP5K1B, PKIB, PLB1, PLSCR1, PLXDC2, PML, POMT1, PPARG, PPM1H,
PPM1K, PPP2R2B, PRLR, PSMB9, PSME1, PTPRG, PXDC1, PYCR1, PYHIN1, RASA3, RASGRP2, RASSF10, RASSF5, RBCK1, RBMX, RCOR2, REC8, RFTN1, RGL1, RGS2, RHOBTB1, RIGI, RIMS2, RNF144A, RNF213,
RPH3AL, RSAD2, RTN1, SAMD12, SAMHD1, SCML2, SECTM1, SEMA3A, SEMA3F, SEMA6B, SERPING1, SFMBT2, SFTA2, SGK2, SH3BGRL, SH3TC1, SHC2, SHFL, SIGLEC6, SIRPA, SLC12A3, SLC12A7, SLC1A1, SLC1A3, SLC26A11,
SLC28A3, SLC37A1, SLC40A1, SLC7A4, SLC7A8, SLFN11, SLFN12, SLFN12L, SLFN13, SMARCA1, SMPDL3A, SMTNL2, SNAP25, SNCG, SNX7, SOCS2, SOX12, SP100, SP110, SPARC, SPATA18, SPOCK1, SPRY1, ST3GAL6, STAT1,
STAT2, STAT6, SUGCT, TAP1, TDRD1, TDRD7, TENT5A, TESC, TET1, TFPI2, TGM3, THBS1, TLE4, TMC8, TMCC3, TMEM98, TMPRSS2, TNFRSF11A, TNFSF10, TNFSF15, TNFSF9, TNNT2, TP63, TPK1, TRIM21,
TRIM38, TRPV6, TSPAN5, UBE2L6, UNC93B1, UPK1B, USH1C, USH1G, USP18, USP25, USP41P, UST, VAV3, VRTN, WHRN, WTIP, XAF1, ZCCHC3, ZDHHC8, ZNF880
